Structure: P10.ppp
Species: Caenorhabditis elegans
Database: WormBase anatomy annotations
Description: post-embryonic cell of pedigree P10.ppp
Identifier: WBbt:0007223
Parent terms: is a post-embryonic cell

Genes expressed here (1):
- mab-5 (Homeobox protein mab-5): WBPaper00001798
